Transcription factor: SKOR2 (SKI family transcriptional corepressor 2)
Species: Homo sapiens
Database: ChEA3 tissue library, other lower GI
Content: genes co-expressed with the factor in samples of this tissue

Co-expressed genes (300):
FEZF2, IGFBP1, EPYC, CHRDL1, HSD11B1, KRT16P6, IL33R, SP8, CSHL1, LRRC15, RGCC, NPAP1P4, CTC-339O9.2, ZFHX3, PRL, CRLF1, WNT1, PRG2, ERVV-2, ABI3BP, XAGE2, CSH1, CAB39L, PCDH20, CNR1,
TAFA4, MTND4P22, CH507-236L23.4, LL0XNC01-73E8.1, PAPPA2, REXO1L2P, RP11-382F24.1, GALNT15, LMOD3, E2F3P1, MTND6P11, HBA1, IFI44L, PSG8, ISM2, RP11-506K19.2, THEM7P, USP17L16P, GH2, PF4, WNT10B, RP11-62G11.1, ANKRD30BL, CFH, PSG3,
STUM, CCER1, ST3GAL5, HBB, RP11-231C14.5, PPBP, ERVV-1, PHOSPHO1, KRT14, GAS1, RP11-297K7.1, PRUNE2, CRH, DCN, FCGR3B, RP11-307I2.1, CDCP2, CYP19A1, ECM1P2, FCGR1CP, KDR, ATP13A3, IGFBP3, SERPINB2, GH1,
IFIT3, MTCO2P33, AKR1C5P, ADAMTS5, PPP1R10P1, RP11-301G23.1, AC093850.1, FCGR2C, TIMP3, SERPINA3, SIPA1L2, COL4A4, FAM89A, PZP, SAPCD2P3, SCRT2, RP11-697E23.1, DUX4L28, RP11-767C6.1, TUBB4BP4, RP11-441A11.1, PRLR, DUX4L16, SLC4A1APP2, RP11-51L5.4,
PLXNA4, CSH2, AC023128.2, IPO8P1, OAS2, MMRN1, RP11-294C11.10, RP11-618M23.1, CXCR2, GOLGA5P1, LUM, EFEMP1, RP11-1033H12.3, FRG2JP, IRS2, OR10AA1P, MSR1, PPEF2, ELOA3P, PTGES3P5, MTCO2P5, PSG11, RP11-728D14.6, DKK1, AC007383.6,
SIGLEC1, TRBV14, PSG2, CTD-3093B17.2, LACTBL1, LVRN, ABLIM2, RP11-321E2.5, NEK4P2, IFIT2, MAPRE1P3, STON1-GTF2A1L, PCED1CP, OR8B3, CD59, PAPPA, ENPP2, OR52E6, RP11-582E3.5, POU3F2, TRBV21OR9-2, CHSY1, SAMD9L, IFIT1, FCGR3A,
OAS3, OMD, RP11-241I20.4, C5orf47, OR8D2, TUBB8P4, BRI3P1, TAGAP, SCARA5, RP11-276H19.4, HCG4P8, AC005741.2, PGBD4P6, COX5AP2, CTC-311G1.2, HBA2, RSAD2, STAT1, CICP23, DDX39AP1, SAMD9, MRGPRD, KRT1, AKIRIN1P2, PAICSP6,
WBP1LP1, CTC-327F10.1, SHISAL1, HBM, HK2, RP11-423F24.3, SSMEM1, RP11-170L9.1, KATNBL1P1, TUBA3C, RP11-322D14.1, LINC02694, CYP26B1, RP11-169D4.4, FLT1, RP11-736I10.2, NLRP10, RP11-758M4.3, OR10AC1, CSNK1A1L, KALRN, ALAS2, TRIM6-TRIM34, RP11-395M19.1, TUBB1,
FAM90A14, GATA3, TPT1P11, RP11-90P16.1, RP11-263I1.1, IFI44, DDX43P1, KRT16P4, GBP5, AADACL2, LPL, TREML2, NRSN1, TBX21, SEMA7A, RFPL4AP3, USP17L24, USP17L25, USP17L26, DUX4L32, SNCA, SIRPB1, PTP4A1P7, P4HA3, CLEC2D,
CRIM1, RP11-613E4.5, OFD1P7Y, CTAGE6, RP11-560G2.2, TENT5C, CMKLR1, FERMT2, TNFRSF11B, FCGR1BP, GREB1, RP1-145M24.1, MTCO3P5, C11orf21, ZIC5, ADORA2BP1, TEX13B, RP11-142I2.1, CTD-2269E23.2, CXCR1, MRC1, AC012314.19, TNFRSF10C, RP11-69H7.4, SLFN14,
PSMA2P2, PKD2L1, GLUL, IFNL4, FYB1, AWAT1, CEP295NL, RELN, SPEM2, VGLL3, OR9A4, MTCO3P42, SEMA3A, HSPA7, WBP1LP8, LGALS16, PSG10P, RP11-409O11.3, CARD18, ARHGAP25, C1QB, MX1, AC109344.1, COBLL1, CH17-64J14.6,
RP11-676B18.2, RP3-508D13.1, VN1R5, RP11-91J3.1, RP11-503I22.2, TNFSF8, RP11-346C16.2, EGFR, RP11-191A15.4, AC010970.2, FNDC9, RAB31, HERC5, AIFM1P1, STON1, CDCA4P3, ATP5PBP6, LRRK2, CD163, DAPP1, COL4A3, RP11-486E2.1, XAGE3, PPY2P, RPS17P14
